Organism: Saccharomyces cerevisiae S288C
Source: Alliance of Genome Resources disease annotations
Evidence codes: IEA electronic annotation

Associated genes (1):
- PRO2 (glutamate-5-semialdehyde dehydrogenase): implicated via orthology, IEA based on ALDH18A1 (Hsa)

Disease: hereditary spastic paraplegia 9B
A hereditary spastic paraplegia that has material basis in autosomal recessive homozygous or compound heterozygous mutation in the ALDH18A1 gene on chromosome 10q24.
Identifier: DOID:0110825
Synonyms: autosomal recessive complex spastic paraplegia type 9B; autosomal recessive spastic paraplegia 9B; SPG9B
Parent terms: is a autosomal recessive disease; is a hereditary spastic paraplegia
